Organism: Rattus norvegicus
Source: miEAA, GO Annotations indirect mature

microRNAs (6):
rno-let-7a-5p, rno-miR-1-3p, rno-miR-181d-3p, rno-miR-26b-5p, rno-miR-290, rno-miR-543-5p

microRNA set: calcium channel complex (GO:0034704)
